Disease: Flushing
Species: Homo sapiens
Database: DisGeNET, all sources
UMLS: C0016382
Class: Sign or Symptom

Score 0.3 or more (6):
- ALDH2 (aldehyde dehydrogenase 2 family member)
- HCAR2 (hydroxycarboxylic acid receptor 2)
- VIP (vasoactive intestinal peptide)
- OXT (oxytocin/neurophysin I prepropeptide)
- PTGS1 (prostaglandin-endoperoxide synthase 1)
- TPSAB1 (tryptase alpha/beta 1)

Score 0.1 to 0.3 (19):
ADH1B, DLST, FH, HNF4A, HPGD, MAX, MDH2, RET, SCN9A, SDHA, SDHB, SDHC, SDHD, VHL, SLC25A11, KIF1B, ADGRE2, SDHAF2, TMEM127

Score below 0.1, mostly text-mined (58):
- AKR1A1 (aldo-keto reductase family 1 member A1)
- ALDH1A1 (aldehyde dehydrogenase 1 family member A1)
- PTGDS (prostaglandin D2 synthase)
- HPGDS (hematopoietic prostaglandin D synthase)
- ADH1C (alcohol dehydrogenase 1C (class I), gamma polypeptide)
- AVP (arginine vasopressin)
- PTGDR (prostaglandin D2 receptor)
- PTGS2 (prostaglandin-endoperoxide synthase 2)
- TFDP1 (transcription factor Dp-1)
- REEP5 (receptor accessory protein 5)
- PLA2G6 (phospholipase A2 group VI)
- ADH4 (alcohol dehydrogenase 4 (class II), pi polypeptide)
- ADRA1A (adrenoceptor alpha 1A)
- ADRA2B (adrenoceptor alpha 2B)
- BRS3 (bombesin receptor subtype 3)
- CD47 (CD47 molecule)
- CSE1L (chromosome segregation 1 like)
- CYP26A1 (cytochrome P450 family 26 subfamily A member 1)
- EDNRA (endothelin receptor type A)
- EPHB4 (EPH receptor B4)
- CBLIF (cobalamin binding intrinsic factor)
- GPR42 (G protein-coupled receptor 42)
- GPT (glutamic--pyruvic transaminase)
- HOXD13 (homeobox D13)
- HRAS (HRas proto-oncogene, GTPase)
- IL1B (interleukin 1 beta)
- IL2 (interleukin 2)
- IL10 (interleukin 10)
- IL18 (interleukin 18)
- CXCL10 (C-X-C motif chemokine ligand 10)
- EPCAM (epithelial cell adhesion molecule)
- MT-CO2 (mitochondrially encoded cytochrome c oxidase II)
- OAS1 (2'-5'-oligoadenylate synthetase 1)
- OPRM1 (opioid receptor mu 1)
- PLA2G4A (phospholipase A2 group IVA)
- MAPK3 (mitogen-activated protein kinase 3)
- PTPN11 (protein tyrosine phosphatase non-receptor type 11)
- SELE (selectin E)
- SSB (small RNA binding exonuclease protection factor La)
- SST (somatostatin)
- SSTR4 (somatostatin receptor 4)
- TGFB1 (transforming growth factor beta 1)
- TLR3 (toll like receptor 3)
- TLR4 (toll like receptor 4)
- TRPV1 (transient receptor potential cation channel subfamily V member 1)
- VWF (von Willebrand factor)
- PLA2G4C (phospholipase A2 group IVC)
- PDE5A (phosphodiesterase 5A)
- LPAR2 (lysophosphatidic acid receptor 2)
- PTGES (prostaglandin E synthase)
- ISG15 (ISG15 ubiquitin like modifier)
- CXCR6 (C-X-C motif chemokine receptor 6)
- ACKR3 (atypical chemokine receptor 3)
- PNPLA2 (patatin like domain 2, triacylglycerol lipase)
- MIR30D (microRNA 30d)
- C20orf181 (chromosome 20 putative open reading frame 181)
- LINC01672 (long independently transcribed non-coding RNA 1672)
- MTCO2P12 (MT-CO2 pseudogene 12)
